Organism: Homo sapiens
Source: Harmonizome dataset GO Biological Process Annotations 2025
Set type: biological process
Association: gene-biological process associations from curated gene annotations
Measurement: association by literature curation

Genes (86):
RPS14, RPS27A, LTV1, SURF6, RPS28, UTP20, SRFBP1, PNO1, RPS12, RPS24, SPPL2A, NOL6, DDX52, RPS25, NOP14, RPS3A, UTP11, EMG1, NOB1, RIOK3, UTP3, RPS13, RPS15A, RIOK2, KRR1,
NOL11, NOL7, RPSA, NOP56, METTL17, IMP4, UTP15, BMS1, RCL1, WDR46, HEATR1, TRMT112, FSAF1, RPS16, MRPS7, RRP9, EXOSC10, RPS19BP1, RPS17, RPSA2, RRP7A, DNTTIP2, RPS15, WDR75, NAT10,
RPS8, RPS5, NGDN, TBL3, NOP58, RPS11, PWP2, MPHOSPH10, DIMT1, SNU13, RPS7, ERAL1, FCF1, UTP18, RRP36, TSR3, UTP6, FAU, RPS6, RPS27L, UTP4, WDR36, RIOK1, NOM1, RPS9,
FBL, RPS27, NPM1, DHX37, LSM6, RPS4X, WDR3, AATF, WDR43, RPS19, RPS23

Gene list: ribosomal small subunit biogenesis
A cellular process that results in the biosynthesis of constituent macromolecules, assembly, and arrangement of constituent parts of a small ribosomal subunit; includes transport to the sites of protein synthesis. (Gene Ontology, GO_0042274)
Link: http://amigo.geneontology.org/amigo/term/GO:0042274
